Regulator (lncRNA or gene): NUF2 (NUF2 component of NDC80 kinetochore complex)
Species: Homo sapiens
Database: LncTarD

Positively regulated targets (1):
- AF339813: Pancreatic cancer, cell growth(+);apoptosis process(-); PMID 26045769
